Gene set: PMC10290283-biol-2022-0622-sm3.pdf-20-NEUROD4 NEUROD4
Species: Homo sapiens
Database: Enrichr library Rummagene transcription factors
Study: PMC10290283
Set type: gene sets mined from supplementary tables of open-access papers
Resource: https://rummagene.com/

Genes (19):
AREG, HOXB9, IRX4, KRTAP13-2, KRTAP13-4, MRGPRX2, MRGPRX3, MS4A13, OR10T2, OR51A7, OR5A1, OR5A2, OR9K2, PASD1, PITX2, RPS17, TRIM50, WFDC11, WFDC12
